Organism: Homo sapiens
Source: ChEA3 tissue library, lung
Content: genes co-expressed with the factor in samples of this tissue

Co-expressed genes (300):
RESF1, KLRC4-KLRK1, STK17B, THEMIS, PARP8, PTPRC, CD8A, IKZF3, EMB, CLEC2D, RAPGEF6, PYHIN1, ARHGAP15, CD8B, CD2, CD3E, GPR174, ITGA4, CORO1A, LCK, TRAC, ABCD2, BCL11B, ATF7IP, PTPN4,
SEPTIN1, CBLB, ZNF800, TRAF3IP3, GVINP1, PTPN22, CAMK4, SCML4, TRBC2, STAT4, CD3G, KLRK1, AC013264.1, GPR171, ARAP2, ZAP70, RASA2, ANKRD44, PSTPIP1, SH2D1A, STK4, APOBEC3G, PTPRCAP, GZMH, PTPN7,
KLRC4, KLF12, SIT1, FCMR, CD96, PPP2R5C, SP140, TRAT1, RP11-75L1.2, TBC1D10C, MAP4K1, SKAP1, IPCEF1, GZMM, UBASH3A, CYFIP2, IKZF1, CXCR6, PVRIG, RASAL3, NKG7, TRGC2, GZMA, CCL4, CENPC,
RAC2, GZMK, FCRL6, SAMD3, PRKACB, DENND2D, CD3D, KLRG1, SLAMF7, ARRDC5, GAB3, PDCD1, GIMAP4, JAK3, TMEM229B, FASLG, TIGIT, APBB1IP, CD84, CXCR3, CEP85L, SASH3, JAKMIP1, DEF6, HERPUD2,
TOMM20P2, LNPEP, CRLF3, GIMAP7, SLA, ADGRG5, RCSD1, AOAH, GIMAP1-GIMAP5, PRKCQ, TRAV12-2, HCST, NLRC3, LIME1, TRBC1, ITGB7, CCR5, SIRPG, CD27, CXCR4, SELPLG, CD69, ARHGAP9, CNTRL, ABI3,
SLFN12L, KLRD1, NFATC2, TRAV17, APOBEC3H, FCRL3, ARHGAP25, LIMD2, RGS1, WAPL, LATS1, EVI2A, ZNF831, IFITM1, FAM120B, ZNF644, DENND1C, ACAP1, ITK, PATL2, LYST, OXNAD1, APOBEC3C, LEPROTL1, CD48,
ZNF292, INPP5D, NELL2, CD5, CD200R1, SNX20, LSP1, TNFSF8, ANKRD12, TOX, GNG2, IL16, EOMES, HCLS1, DENND1B, GBP5, ITGAL, P2RY10, TRAV21, IFNG, ZNF683, RP11-16E23.4, INPP4B, GZMB, TTC24,
SH2D2A, KLHL28, ICAM3, PRF1, ARHGAP30, ARPC2, CRTAM, IL27RA, FYB1, RP4-583P15.14, PRKCH, ARHGEF3, SLAMF6, EXOC2, LY9, RBL2, GIMAP2, TRBV13, MCOLN2, SYNRG, AC107982.4, RHOH, SCAPER, CD37, PRDM1,
NLRC5, GPR22, ZNF708, TAGAP, AL078584.1, PPP2R2B, LCP1, IL2RB, SIDT1, CDC42SE2, TRAV3, FNDC9, ITGAE, ARHGEF6, ITM2A, KMT2E, IL10RA, PDS5B, AGAP2, TRBV7-9, LAG3, DCAF1, CWF19L2, C16orf54, ARHGAP45,
TRAV19, TRBV6-5, PIK3CG, IL32, GIMAP1, APOBEC3D, CYP4F22, CELF2, MBP, TRBV20-1, ANKRD49, CD247, PDCD4, EVI2B, RP11-402J7.2, RP11-705C15.2, FGD3, CLECL1, MIER1, TRGV2, SLF1, CTB-133G6.1, GPR68, TAPBP, IL2RG,
LAX1, WNT1, BTN3A1, CD53, RASGRP1, FTH1P22, RP11-693N9.2, CTSW, MGAT4A, ICOS, BTLA, CYTH4, PIK3IP1, TRAV12-1, FAM217B, C1orf56, CTC-432M15.3, DOCK8, MATK, CD8B2, IL21R, SP100, TRAV38-1, TRAF5, RP11-271C24.3,
PDE3B, RLF, TRAV38-2DV8, EMBP1, XRN1, TANK, HELZ, CTD-2207O23.3, MORC3, CCL5, P2RY8, PTGDR, TRAV9-2, TRGC1, KLRC2, ARID4B, TMC8, NHERF1, CBLL1, SMCHD1, CCL4L2, PDSS1P1, FYN, NPAT, ZFYVE28

Transcription factor: SP4 (Sp4 transcription factor)
